maintenance of translational fidelity
Danio rerio, Gene Ontology annotations

Suppression of the occurrence of translational errors, such as codon-anticodon mis-paring, during the process of translation of a protein using an mRNA template.

Identifier: GO:1990145
Parent terms: is a macromolecule biosynthetic process; part of translation
Aspect: biological process
Evidence codes: IBA biological aspect of ancestor

Genes annotated directly (1):
- cdkal1 (CDKAL1 threonylcarbamoyladenosine tRNA methylthiotransferase): involved in, IBA
